Organism: Homo sapiens
Source: Harmonizome dataset JASPAR Predicted Human Transcription Factor Targets 2025
Set type: transcription factor
Association: target gene-transcription factor associations predicted using known transcription factor binding site motifs
Measurement: association by computational motif search

Genes (2500):
H3C7, H4C15, FAM111A, ALDOB, ISY1-RAB43, PGA4, PGA5, RFTN2, H2BC4, C3AR1, HTR3D, BTN2A2, TVP23C-CDRT4, CEP44, ZNF484, SULT1C4, OMD, RAP1A, SOCS4, TEKTL1, TNFRSF10B, H2AC11, PCDHB10, FMC1-LUC7L2, C4BPA,
GPHN, PLPP6, PRAMEF14, OR5B12, CD36, EDNRB, TGFB2, RTP4, HMSD, CTNNB1, SLAMF7, LMO3, WDR89, STRADB, ALAS2, AGMO, ARTN, PRAMEF13, C1GALT1C1, IFNA8, PDE4DIP, CLNS1A, DEFB105A, FMO4, SLC26A11,
POLR2K, PPAN-P2RY11, STK17B, MAB21L2, CLEC1B, AKNA, SLC23A1, PSMD7, RSPO3, HIP1R, TAF11L14, VPS13C, DPEP2NB, TNFSF10, STK24, SCG5, MUC15, MSANTD3-TMEFF1, EFCAB7, PSMA4, PCDHA13, SPATA31C1, TARP, ZNF845, PCDHA9,
ZIM3, ZNF623, ATF6, SHOX, SATL1, ZNF711, FANCM, UPK3BL1, RPS21-DT, TIMM17A, MMP12, TAS2R50, SLC16A4, DEFA1B, DEFA1, SYNPO2, PM20D1, SUCNR1, MPZ, PGA3, OBI1, UGT2B17, PDHX, SH3BGRL, NPY4R2,
ATP10B, LCA5, SPDYE8, LRRC66, NLGN4X, NVL, CRLF2, RNF146, ASDURF, PRRG4, PIGBOS1, NREP, NFKBIZ, GHITM, CHAMP1, TMEM244, OPN3, RAB10, TIA1, GGACT, GORAB, HAO1, LDHD, RPTOR, CCNT2,
TCEAL2, IFITM2, COL15A1, SCNN1G, FGFBP2, CLEC1A, NMI, ETS1, XKR3, E4F1, UNC5D, ZNF654, SOX5, MST1R, KRT12, IMPG2, FLG2, REXO2, KRTAP22-2, CDRT4, PDCD2L, HOXD3, OPN1MW3, PNKD, OR4F15,
MRPL4, SIRPG, SYT1, OR8G1, NPIPB7, DCAF8L2, PTER, SERPINB11, MCM8, JCHAIN, MARK1, LACTB, TAS2R10, DSPP, RUNX3, SH2D3C, ARHGAP11B, CDPF1, TRNT1, IL5RA, NFAT5, RNF138, TAX1BP1, PLAC1, SENP7,
OR51I1, TAAR2, GRIK5, GLMN, BROX, ASGR2, STEAP2, ZNF521, NAT8, PCDH10, SPINK6, THRA, MYF5, PPIAL4E, ZSCAN5B, FEM1C, EYA1, DLC1, LY6E, TYR, DRC8, LPXN, IL22, SLC27A1, SLC18A1,
NOPCHAP1, OR2T5, CORO7-PAM16, STOML3, SPRR2D, H2AC4, GABRP, BCL11B, SPATA31A3, ACSM4, PRIMPOL, ENPP6, CACNA1C, GRAP2, LRRC2, KHDC3L, CD163L1, MS4A7, MS4A14, OTP, SKIC3, ARL4A, CMKLR2, WDR41, EEF1AKMT4-ECE2,
KCNH8, MYH4, TAF1A, ZNF562, TNIP3, RUNX2, IBA57, SCN3A, PRR20E, CDK1, TENT5A, LUZP4, PSMA2, MRPL32, TRIM26, SSX3, H2BC11, IRF2, OR4C3, COA6, YY2, CMPK2, PSMB9, LILRB1, ZNF570,
RPS4Y2, FASLG, GTF2I, ACBD5, BABAM1, SDC2, RNLS, CCN4, DLGAP5, ELOF1, RBMY1E, RBMY1D, FAM25G, MEI4, LPO, TLR4, SLC35A5, NAIP, OR9H1, OR4P4, TAF5, TSPAN19, GRAMD2B, CIROZ, TOX4,
SLC25A31, CDX2, CLCN4, ASCC1, EBF1, LINC02762, GALNTL6, KRTAP6-1, HTR3B, SRGN, EIF2A, ASCL3, GSTK1, DDB2, RAB27A, VPS41, OR5M3, TCF7L2, FAM47C, TOGARAM1, OR5K3, UGT2A3, FBXO8, ZNF726, PBK,
PIGB, SCPEP1, IL7R, PMPCB, LY75-CD302, LIPI, SPRR2F, NR4A1, ACKR4, CYB5R5, FAM229B, ZNF883, PPIL3, AXDND1, LAYN, RCC2, TARM1, SPRY3, DEFB114, KRT222, ADM, MTRF1, NFIA, INPP4A, SLC16A7,
ZCCHC3, KCNAB2, POLR1B, APH1A, CHD9NB, TAL2, ACSL3, POU6F2, COMMD3, PCDHGB3, CCDC83, MACC1, SLC52A1, USF1, GPRC6A, OR8U1, REG4, PLK3, SUCO, CCL5, PISD, TMEM106A, MISP3, PCDHA2, PLET1,
PALS1, TOR1AIP1, TMLHE, SLC9A7, TMED7, TCEAL6, CLCA4, RSL24D1, LYRM1, STPG2, SGK3, TRIM16, CLVS2, TCEAL7, TRIM15, SLC13A4, FBXO40, ATP6V1G3, SSR3, CTSV, ZNF791, CLDN23, GON4L, DEFA3, USO1,
TRPS1, CCDC18, ARAF, PSMD6, PCDH17, ZNF14, CARD6, KLHL8, PCDHGA9, OR4D9, DRG2, GTF2IRD2B, TRAF1, HFE, BHLHE41, SLC7A11, ADAM15, SLC3A2, FGF14, AGXT2, DTNA, SOD1, PCDHGA12, PSMD8, EPGN,
ZCCHC10, ABCA1, ARHGAP11A-SCG5, AMPH, FBN2, L1TD1, DBF4B, RAB26, FA2H, VSTM4, POLH, VPS45, OR4L1, RNASE9, MLC1, BCHE, PDCD2, CALHM5, KRT25, TACR1, H3C13, PPP1R9B, MAGEB1, NR3C1, FOXI1,
NAA16, ZRANB2, CNTNAP1, ATAD5, SULF1, ABHD12B, PI16, ZNF525, SMTN, NEGR1, PKN2, SLC7A8, CD48, CT83, VWC2, FNDC3B, CPLX4, FAM47B, MAML2, TOMM40, GBA3, PCDH15, THOC2, FNDC7, BNIP2,
ILDR1, SEPTIN8, GPR101, FBXO43, SLC8A2, BET1, TMEM35A, BDH2, CZIB, SBF2, ALDH1L1, AOAH, SHC1, PITRM1, ARSK, SLITRK5, NEB, RPS27, COX17, STAP1, PROC, STAU2, DNAJC24, DCDC1, ZBBX,
MPZL2, MLNR, PLA2G1B, SCPPPQ1, EVI2B, NECTIN4, ZFHX3, TAAR6, GLB1L3, MKRN3, RFX3, HAPLN4, PCDHB7, CELA2A, PTTG2, ZMIZ2, PSMC5, OR5T3, TMEM156, HSDL2, PARP14, SSX2, PCDHA8, ANTXR2, PLA1A,
ERH, CRKL, ZNF207, ELAVL2, PSMB8, FYCO1, GBP4, OR10G4, ANKRD37, RBMY1F, CNTF, SIGLECL1, ADAMTS3, FABP9, ZNF280A, DEFB4B, HOXB8, MARCHF2, GPR174, ANTXR1, RORA, NKAPL, WDR19, DUS2, PLXNA3,
STAT1, PDE4D, CRCP, GCNT1, IFNA1, OTX2, RPL41, RRAS2, KRTAP5-11, TFPI2, NSUN6, ARL5B, BCAT1, GTF3C3, CXCL1, TENT2, AIMP1, LUM, SPATA31A7, PAICS, GCA, RALGAPA2, MIER3, OR5M10, ABCA10,
NOS1AP, ANKFN1, ABHD17C, INSL6, ARL9, SSX1, TRMT44, HSD17B12, SPANXA2, LRRC37A3, GNAT3, ZNF320, EN1, TBX3, HOXD1, ZNRF2, NME1, LIMK1, PSMA7, DMRT3, ZNF253, TOMM7, TCEAL1, CRIPTO3, LEUTX,
IFNK, NDNF, TMEM220, RBM39, CDC42EP1, SP9, SERINC1, PDHA2, MCTP2, IL17RA, VNN1, CCDC70, TUBD1, PRL, LAMB3, CD1E, WNT16, PRDM1, OR2A25, KRTAP11-1, MAGOHB, AGPAT4, FKBP3, ATXN7L1, AHSP,
MRPS10, MINDY4B, CFAP73, CNOT6, PDPK1, SP8, OR52N1, PDE1A, MUC7, MYD88, SLC6A15, CYSTM1, CCNO, OR14K1, DIAPH2, PDYN, CADPS2, KMO, SRGAP1, AKR1C1, CLDN10, RPS9, ZNF816-ZNF321P, ZNF816, IL31RA,
FAT4, SPATA31A6, MYRFL, KCTD15, SPINT2, ARRDC2, PCDHGB2, BCL2A1, XAGE1A, SPRY1, GATB, OPRM1, ASCL4, NIT2, POLK, GOLM2, MAP1LC3C, OR9Q1, LURAP1L, RGMB, ST6GALNAC5, RFX5, GOT1L1, SENP8, F12,
MDFIC2, OR4M2B, ABCG2, CEP70, OR5AN1, DCUN1D1, SNX16, COPS8, ABHD16A, FRMD4A, NBPF3, CGN, KCTD3, COX4I1, DPP6, ZNF608, LRIG3, NOX1, CSP2, SMAD4, TTI2, GTF2H2C, PAFAH1B1, HENMT1, KRTAP6-2,
RRP15, AHI1, TEKT5, IGFBP1, CSNK1G3, PRPF38B, FAM177A1, CDIPT, FBN1, RNF128, FABP4, OR5B2, NPNT, SPINK1, COPG1, DROSHA, BMPR1B, LNX1, KDM2B, RSPRY1, PSME3IP1, CATSPERG, PCDHA5, PLD3, ADAM20,
NOTCH1, ABCB5, ZNF783, NAALAD2, MCMDC2, NAA15, TFAM, ABCA8, PLSCR5, LY86, MMGT1, NOD2, GPR12, TM2D3, SFI1, SCN1A, FRMD6, ECT2L, YAE1, ZNF90, FRRS1, DYDC2, CFAP74, LIG4, ABHD13,
RBMXL2, CCDC169-SOHLH2, GDF3, MRAS, ZC3HAV1, SYNDIG1, ZNF396, CCL3, KLHL3, FASTKD5, OGFOD1, OR6K2, KLRC4-KLRK1, HLA-DQB2, POLN, HAUS3, TRMT6, PDE6H, ZNF462, WDR70, GREM1, EFCAB3, PRKAR2B, SEC23B, OR12D2,
PSMA8, GOLGA8S, GOLGA8F, IL17F, LEF1, OR5M8, PLK4, ERICH2, QPCT, HUWE1, EFCAB13, ANGPTL7, LRRC52, RPL29, PHAX, PJA2, IFRD1, CALCB, ARL14, PRAMEF8, NUDT19, HERC2, NPL, ZC3H4, PFDN4,
SEC24A, RIMBP2, RFLNB, DCDC2, NBEAL1, ENPP3, BRIP1, MYOF, OR2I1, OR13A1, ATP1A4, NFILZ, ZNG1F, CYSLTR2, TMPRSS13, MORN3, ITPR3, YY1, FTHL17, TSBP1, OR6C2, TSPO, MTCH2, RIC8B, ERVV-1,
MAPRE2, RAB23, TOM1L1, CD2AP, AIG1, SYNPO2L, DHDDS, CCDC148, TRDN, TBX19, FFAR1, TAF13, OR9A2, CUTC, ZC3H13, CD72, BCKDHB, NOTCH2, YIPF1, FANCL, MRPS5, NOL6, SUMO4, IRAK1BP1, EYS,
GLYAT, RPAP2, NTRK3, TRAK2, SNX21, TNNC2, CLEC4G, CCDC190, LDHB, MMP27, HNRNPH2, CLASP1, IGFBP5, NXT2, RSBN1L, SPATA9, NRSN2, RPL15, STX12, TNFSF9, OR10D3, DAD1, SCML1, OR2T8, TIMM8A,
GTF2E2, OR12D1, ZNF551, CD200R1, TTBK1, LANCL1, CDH19, RANBP17, TPH1, IL6ST-DT, NSA2, EIF3D, FAM216A, FAM24B, GRID2, ACE2, TNFRSF19, CLDN24, CD160, ZNF75D, ZNF449, FZD9, ZNF574, HSD3B2, KRTAP5-2,
PRSS58, ERBB2, SMC4, IZUMO1, TBX15, PCDH18, ZNF564, GPX6, ZFP14, PDP2, SLCO1B1, MRPL24, NBPF6, OR2T27, ZHX2, ASIC5, LOC102724023, SOX4, MEIOB, CLCN3, NEK1, PDE8B, IZUMO1R, FAM135A, CHST11,
SYT12, IL9, ALPK1, SLC25A30, NLRP10, SMIM8, CEACAM21, GID8, MGAM, LMLN, DRC9, ZBTB35, IFI27L2, NDUFS4, SPINT4, DET1, MTRES1, XRCC1, AMELX, A4GNT, ANKRD30B, RPE, CYP7A1, RAB37, DNAH6,
TET2, SMR3B, ESRRB, PKN1, SHCBP1, CRYGS, SPMIP7, USP53, SPNS1, GALP, PCDHB15, ACMSD, CTAGE8, LAIR2, AIFM2, NDUFA12, SLC25A2, TRIM49B, MAPRE3, FAM9B, BPIFA1, RTL4, GRIA2, NUGGC, CSRNP3,
ZCCHC13, COX6B1, WFIKKN2, TERB2, OR4F17, A2M, CATSPERB, ROS1, COMMD3-BMI1, GLRA3, PSMB7, IKBKG, RGS21, LASP1, ZDHHC2, SOD3, AQP9, GJA8, HADHA, ZNF581, ZNF580, HOXD4, DUT, SAC3D1, IFTAP,
KRTAP13-4, PRPS1L1, PEX26, NPIPB3, NPIPB4, HYAL4, HSFY2, CHMP4B, LPCAT3, TSHZ1, OTOP3, HERC3, HSD17B4, CCR5AS, APOL5, LUC7L2, RBM23, DHX38, IL17D, FOXR1, CCT2, DACH1, SNX10, MS4A12, GAPVD1,
PHC1, SWT1, KHDC1L, MED12, MYF6, ASS1, MAGEB17, ADAT2, CDSN, SLC38A1, CALCOCO1, USP20, RBBP6, DEFB129, PRORP, ST3GAL5, ZNF507, GOLGA8B, CD52, BASP1, BANP, CCNB1IP1, UNC13C, CPLX2, OR1L8,
PRODH, LRAT, CAPZA2, PSTPIP1, OR11H7, TMED7-TICAM2, HJV, DCAF4L1, DPP10, ADAM29, HNRNPH3, PYROXD1, PRH1, TAS2R14, GRIA4, LAMTOR1, RAMP1, PDCD4, MPLKIP, SLC39A12, UQCRB, THSD1, PCDHB3, METAP1, RBP7,
PCDHGA4, TXLNB, LDLRAD4, IDS, FAM177B, GYPE, SLC35F3, TAF2, GOLGA8H, GPR85, NUMA1, HIPK1, HMGN5, ZNF808, PTPRZ1, PLGLB2, CD19, HEY1, CSTPP1, CPB2, RAD51B, CASD1, ZRSR2, SUGCT, HECTD2,
SPAG4, DZANK1, PLA2G2D, ZNF706, MTRFR, GAB4, RPS27A, PACRG, ALDH3A2, CHTOP, CFH, IL36RN, RPAIN, SSX7, RIGI, H2AB2, SLC40A1, DHX58, BCO1, SNAPIN, ZBP1, GPR87, CWF19L1, APOL6, ETV7,
TMEM140, ZC3H15, GARIN6, PSMA5, OR1B1, ARMC8, CRYGA, BEST3, ECI2, OR8G3, GRWD1, OTX1, VPS54, KRR1, PJA1, UNC45A, DKK2, IFNB1, CBLN2, OR8D1, MIER2, NSF, M6PR, EIF4A3, MEIG1,
ESCO2, LIF, PFKFB3, N4BP2L2, PTMS, PCED1A, CASP4, LRRIQ1, RHOJ, OLFML1, OR10A6, SDR42E1, EGF, STRIP1, TGIF2LY, CPXCR1, ABCA13, PAX1, GLO1, FLG, BRDT, CC2D2B, TMTC2, PARN, RPGRIP1,
ACYP1, LIN9, GNG11, PIK3C3, PRR32, NEK4, BRMS1L, DHCR7, NIBAN3, DEFB132, TXLNG, NAPEPLD, SPTBN1, FUT5, FAR2, CASC3, CDC50A, RPS6KB1, ARGFX, PTPN21, TCP11X2, MRPL15, RHOU, RNASE2, ZNRD2,
SSX5, GABRG3, KHDRBS1, CDHR3, BCL11A, PHF14, CSNK2A2, PCDHA7, PTX3, BPHL, PAFAH1B3, SPATA31A1, SPATA31A5, TMPRSS11E, VASH2, TGM7, GNL3, SLC18B1, PRKAR1A, IL9R, ACOT1, AIFM3, LNX2, OR4X1, SCHIP1,
CHMP1B, ZNF30, COL25A1, SCAND1, ADGRB3, OCM, PGM1, OR52H1, DUXB, TTC5, PSPN, ADGB, GJD3, SLC39A9, TMEM39B, AFF4, BDP1, CLEC7A, KRTAP23-1, PCDHB9, DSCAM, PRR20G, HCAR3, STEAP1B, RHOXF1,
SLC22A9, TLE6, NBAS, COG7, TTC14, DYRK3, USP26, CENPW, FBXL15, OR6C6, TRIM60, ACSBG2, RBM26, ZNF518A, MALL, GAPT, SUPT20H, IFIH1, SEMA3A, SERPINA7, CSNK2A2IP, UGT2B15, CASP8AP2, VLDLR, TBXAS1,
GNPDA1, VSTM5, TP63, ERO1A, ENTPD4, DAAM2, ADH6, ZBED8L, PSMD14, WDR5B, H2BC5, SUPT16H, GLRA1, PRR15L, FCSK, ECM2, RNASE3, EIF3F, NT5E, MSX1, SLC10A6, NINJ2, IL33, RBM43, HDAC2,
KNL1, SELENOP, OR13C5, LDHA, IL20RB, ABCA6, AMPD3, ZNF785, SNAPC1, SLC5A12, POU3F2, THUMPD1, BTN3A3, COL19A1, MINDY3, GPR150, COLGALT2, DNPEP, LIAT1, PKIB, NT5C3A, LAMC2, TMEM267, CHD9, ARMH4,
RPS14, CARD16, FBXL22, FAM90A15, FAM90A20, FAM90A5, FAM90A13, FAM90A14, FAM90A3, KLF6, SMPD3, PCDHGC3, CALB1, SDHD, TIMM8B, MANBA, SPAG16, PRSS8, ESPL1, FGA, MYRIP, TMEM138, NECTIN3, ZNF135, NBPF19,
PIGL, ZNF280B, TEKT3, MED28, FAM90A17, FAM90A16, FAM90A9, FAM90A8, FAM90A18, MICAL2, RXFP1, CYYR1, SF3B4, TAC1, IL5, CHLSN, CIRBP, ALG8, CABLES1, GAR1, CDH4, PCDHA10, ZNF546, NEU3, HPS3,
PARP16, RHOBTB3, CAMSAP3, PTPRB, SMIM10, TFPI, TAS2R46, BEST4, KRTAP1-3, HIF1AN, PLCG1, CMC4, XRCC5, PCDHB5, PMCH, SYVN1, ARHGAP28, TRPC1, SFXN1, ANKRD66, FKBP4, CLDN34, DUSP19, WAPL, TRAF5,
MRPL50, EML6, DERL1, SLCO1C1, VCY1B, SPATA12, FOLH1, TMSB10, CCNY, RBMS3, H2AC14, CUTA, HLA-F, CHRNA6, ANGPT1, AKR1A1, MPZL3, SAXO1, RRAGA, RBM33-DT, ARHGAP19, PCDHA12, SLITRK4, CA3, SPANXB1,
MBD3L4, MAGEB3, MAP1B, PANX3, FUT3, TBC1D31, AKAP17A, SLC39A8, NUTM2G, FPR3, TYW2, SLC35H1, RIMOC1, PTRH2, FTO, TRPC6, WDHD1, SH3BP5L, PRRX2, KCTD20, OR7C1, HARBI1, EVX1, ELMO2, TAS2R8,
RTN1, TMEM129, DYNC1I2, PTPMT1, P3H2, TNR, NXF2B, NUDCD1, CEP89, ZNF662, TAS2R39, PPARGC1A, SPIRE2, ACADM, COX7B, TRIM64C, SCRN2, SEH1L, LGALS12, IFIT5, SLC39A10, ERLEC1, KRT23, SLC6A13, ZMYND11,
DTX2, FUT9, MCRS1, PRPF40B, GABRA4, USP33, GPR34, F9, MTG1, ZNF69, AGTR1, OR7E24, CERKL, OR2A2, MICAL1, FPGT-TNNI3K, KRTAP22-1, TMEM33, RRS1, NPY1R, METTL25, ZNF79, SLC22A1, EXOSC1, TRAPPC8,
CYP2J2, MEIKIN, SLC8A3, ABT1, FCRL5, SAGE1, OR9K2, UGT2B11, ATAT1, MAFF, ZNF674, ALG6, IL1R2, PYHIN1, FTSJ1, MAN2A2, KLHL31, SLF1, GPR171, GAL3ST4, ZMIZ1, GPR149, CCNB3, CASP12, ZNF519,
RGPD8, CD300LG, TRMT61A, STK31, STIL, DUSP12, ZKSCAN8, PUF60, AADACL3, SMIM31, PXDNL, CYP4Z1, F2R, LRRC9, ANKIB1, PACS2, EMX2, ZSCAN10, SPATA31F1, ZNF721, CFAP276, ARF6, DPP9, OR56B4, ARHGEF1,
SEL1L, VGF, TUBA3E, TRMU, DBF4, OR2T7, PTHLH, TMEM207, CCNT1, IRX5, LY9, ITGB4, PTN, THSD7A, KRT77, PRAMEF9, MED23, NOL9, PARP8, OR5AK2, FDX2, GRK3, PNLDC1, USP15, FAABTP,
TRIM69, DMRTA1, ACOX3, OR51G1, MYT1L, CYLC2, WDR91, RBL2, ATCAY, NEUROD1, ICAM3, SLCO4C1, NKTR, CCNL1, RBM46, SCARB2, CDH24, KCNIP4, TMEM123, ASF1B, NTM, RNASE11, TMEM45B, FMR1NB, RAB40A,
TIAL1, YOD1, NDUFA9, AKAP3, ZNF541, TRIM43B, SFT2D1, MMP7, ZNF763, OR8J3, MAPDA, COPS3, NUDT15, SUCLA2, PAGE2B, COG1, ARMCX3, BEND2, KTI12, EEIG2, KRTAP20-3, OR1L4, ACP7, F13B, TAF7,
TTC36, TUSC3, BPNT1, LDHAL6B, AHNAK, YIF1B, SRSF5, OR2C3, SLC25A38, NMBR, VTA1, SPAG1, AMPD1, CCSER2, MEOX1, CFAP68, SLFN12, PARK7, DYNLT5, GMNC, MAGEB10, RPL27A, TRIM66, CRACR2A, FIBIN,
NKAIN4, ZNF800, CPA2, RPL26L1, MS4A1, CREB1, P2RX3, TNN, ACTR1B, RNF43, HAVCR1, IER5, OR5P3, PEDS1, NEMP2, DEFB131B, ATP6AP1, MAB21L3, PRRG2, OR6A2, POF1B, CALHM4, LGALS3, SNX31, SOCS6,
SYK, LDHC, COL21A1, SLC22A10, MBOAT1, SMR3A, AP1AR, BARHL1, BCS1L, OR6B1, NTMT2, TFF2, CWC15, ARID3C, CLEC3A, NXF3, COPS5, PCDHGB1, TP53RK, UTY, CCDC54, GZMK, DNAAF4, LYG1, OR11G2,
GOSR1, CD9, OR5C1, ZCWPW2, GORASP2, ARMCX1, UBALD2, MICU1, NPIPB9, TAAR1, SSR1, KLF16, NR1I2, PAPPA, BCAS2, OR2Y1, CSF3R, LRRC31, DEFA4, PROS1, ARL13B, PIK3R3, SLC26A7, CYP2E1, RAP1B,
GFM2, ZBTB5, ACOD1, SRFBP1, MEIS2, NELL2, ZBTB10, CELA2B, SAMSN1, XRCC4, OR2T35, ZFP1, SPOCK1, REP15, NMUR2, NAALADL2, GTF2H5, SERAC1, IER3, SPDYE17, VN1R1, OR2F1, PKD2L2, LANCL2, TIMM10B,
ARFIP2, CREB3L3, GULP1, DIRAS3, GBP7, SLC26A4, ANKRD31, CNIH1, POC5, ZNF761, ARPC4-TTLL3, STOX1, SPICP3, SCGB2A1, CACNA1A, SLTM, SUB1, ZNRF1, GPR83, SCN8A, IFNA4, THSD4, MTMR9, WDR12, RNF19A,
PARD3, IL2, PRKD1, GJE1, ZRANB1, CRYBB1, ALDH1A1, PTGES2, GPC6, TBC1D19, MKS1, MAGEB16, DBT, SERPINE3, DNAH7, LINGO2, CABS1, TMEM168, ANKRD53, GLIPR1L2, SIRPB1, ZDHHC23, PSIP1, ZNF35, STT3A,
RPL3L, TPT1, H2AC19, CMTR1, ZNF677, TUBAL3, TNFRSF13B, COX7A2L, SPACA3, DNAJC9, NT5C1A, PMEL, VCAM1, RYBP, SFTA2, COL8A1, TSNAX, POU4F1, UGT2B10, A1CF, SEM1, EIF3CL, MLANA, TAS2R1, NCOA3,
NDUFA5, R3HCC1, HSP90AB1, RBM11, PNLIPRP3, ZNF215, HMMR, NUDCD2, TTC17, SDSL, OR13G1, KDM4E, EXOSC9, CLRN1, SLC25A15, FAM13B, OR5W2, ODF2L, CYS1, KLHL13, TM4SF18, VEGFD, OR10G6, SERPINA9, ANKRD45,
LMNA, MEX3A, PTCH1, HOMEZ, BUB1B, MBD3L2B, NFATC2IP, KLRC1, SYNPO, UBL5, FBXL12, MYLK3, UBN1, AICDA, LACTB2, SLC25A48, FXYD6-FXYD2, HLA-A, TMED6, ACP4, OPN5, MUSK, NUP54, NLRP2, OR4Q2,
TEAD2, MICA, SPOCK2, GUCY1A1, PKIG, SKAP2, IGF2BP3, TRPC7, TUG1, NFX1, LDLR, SLC35F6, CENPA, CHRM5, OR52K2, CD37, SPDYE11, SPDYE12, FAM221A, GMPR, DUSP21, BRINP2, TAB3, SIPA1L1, ARMC3,
SIVA1, CHST4, ATP5MC3, PWWP3B, ZNF560, DEFB105B, KLRF1, SLK, IL3RA, UQCRC2, SMIM7, TMEM38A, GEMIN4, HABP2, MAP3K21, BTN3A1, FAM131B, ARHGAP18, RILPL2, NTF3, LINC02893, C1QTNF4, CHGB, CD207, WIPI1,
NUBP2, CTAGE15, CYP8B1, RPL17-C18orf32, OR6T1, EHBP1, MICAL3, SHROOM3, PTPN2, NDRG1, SEC14L5, OR6C70, ZNF254, DUSP18, OAS1, CLXN, CDK8, PPIL1, TSACC, STAT2, CFAP300, IL33R, IL18R1, TARS2, AGTR2,
ACTL8, LPL, ICAM2, FCGR2B, FCGR2C, KRTAP5-7, LBP, ANKRD36, JAM3, RBM28, DDX50, FIG4, OR14L1, CHST10, MTPN, MBTPS2, BDKRB1, DCTN5, PALB2, HIPK3, MAGED4B, ARPP21, MAST4, RGPD5, CCDC86,
ATP2B4, CXCL5, B3GALT1, MTF2, COQ5, KRTAP25-1, FIGN, KLHDC9, KAT2B, ATP2C1, HEPACAM2, LRRTM3, PSTK, NXPE4, OR1F1, SMIM30, RASAL2, DSG1, KCTD16, FAM228A, UTS2, RASSF9, ASAH2, ZNF589, OR2T12,
ZNF770, SLC43A2, SHOC2, SNRPG, FOXR2, COL4A2, ANKRD35, SEMA5B, PLG, TEAD1, TRAF3IP3, GLOD4, MRM3, EIF5, TMEM144, TOMT, SERPINB10, CUL1, DSG4, MDGA1, RP1L1, OSGIN2, QARS1, FOXG1, LIPC,
CFAP126, NDUFB6, TRIM44, SCAP, COX15, ERICH5, PTS, HEPH, MED24, EEFSEC, CPHXL, YIPF5, SPATA31D1, PRRG3, IL1B, MED20, GYS2, CASP9, PLA2G7, MRPL49, FAU, SLC25A53, DEUP1, CSTA, PTBP2,
PTPRA, MATN4, NARS2, ARB2A, RARA, BTG2, PDE7A, NAA25, PDGFRA, NYAP2, SMIM10L1, OR10J5, TMPRSS5, XDH, TMEM63B, DNAJB13, UTP23, GNAL, EVI2A, LGALS9C, MBOAT4, TINAG, C1QTNF9, SCG2, GOLGA8Q,
GOLGA8N, GOLGA8J, DPY19L4, RICTOR, PAN3, TARS1, TTC1, TECTB, DPP4, OR10A5, IGFBP6, NSUN7, CD200R1L, GCNT3, OR6C76, NOTO, SPDYA, MIPOL1, HBD, ST18, PPP2R3C, SLC6A2, KLRF2, TMEM223, CRISPLD1,
EFCAB9, MGST3, CDK7, NME7, BLZF1, CRYBG1, KCNIP3, GPR55, GPR45, NME2, PLEKHA5, GABRA6, ZMYND12, RETREG2, CWC22, TSGA13, PCDHA4, CCIN, ISG20L2, KHDRBS2, PEX11B, MPP2, TMEM62, RNASEH2A, CCL18,
HS3ST3B1, RXRB, IBSP, INSL5, KCNQ5, RAMACL, AMER3, TRPC5, SRRM4, INTS4, C1D, MYH10, AGR3, CLEC18A, CDH6, TMC1, CLBA1, OR2A12, TTC39C, ZBTB26, PYCARD, MCHR2, PPIAL4D, ATP13A5, DZIP3,
NEUROD6, CATSPER2, HIF1A, TRABD2A, SPC25, CDKL4, CLEC4E, TNFAIP8, CGGBP1, FRK, REM2, DHX16, GPC3, TCP11X1, CT45A8, FAM32A, APOL2, IFIT1, HLA-C, LRRC1, DTX3L, SECTM1, VAMP8, WFDC11, TMEM202,
TAFA2, OR4C45, MOBP, ISCA2, FANCD2, CLASRP, E2F3, ARMCX5, NR3C2, H2AB1, SYTL3, UGT3A2, KCTD6, ARPC3, RPL5, ABCC2, IL4I1, MAP2K5-DT, TDRD6, OR2W1, EIF3C, RPS4Y1, EPHX3, SBNO2, SFSWAP,
SLC9C1, MRPS21, HEXA, GATM, AFG2B, TPD52L3, UBA7, ATP8A1, QRSL1, RTN4IP1, AGBL2, TMEM174, CDC5L, DDO, CKLF, TK2, CKLF-CMTM1, MRPL14, OR10C1, MRPL44, APOL4, IVL, OR1Q1, AFM, DUSP16,
CCNB1, ZNF85, RSPH14, SLC9B2, PIAS2, P2RY12, SLC19A1, NRN1, NSUN3, SPRR2A, ERVW-1, CAMK1D, MUC22, TMEM69, EIF1AY, MS4A3, LYPD4, PCDHA6, SCIMP, VSNL1, C1QTNF6, CD59, GGA2, PPP2CB, SSX4B,
P2RY13, GPATCH1, CWC25, ANGPTL1, CXXC1, PGCKA1, RBM41, ETDC, MALSU1, GLIPR1, MKI67, ZFP2, SCGB3A2, GML, ZSCAN26, PCDHB11, LYPLAL1, ENAM, OR13C9, CD163, TAS2R42, PGAP1, TLR1, PRMT6, ZNF225,
VWA3A, PRKAB1, B3GNT5, CFAP91, OR4K15, UBE2E1, SMCO3, OR2J2, IRAK3, SH3BP5, ZNF302, SCGB2B2, VIPR2, CXXC4, WDR49, DDX24, IFI27L1, RSPH4A, HHLA2, SRSF2, KGD4, MAPK8IP3, DPPA4, PBXIP1, SPACA9,
ABCC6, TMEM139, BFAR, BCCIP, PRXL2C, CRBN, MMAB, ZEB2, ZWINT, TGM3, PLEKHG1, ANKRD17, OTOGL, GIMAP6, CCDC125, ZC3H7A, CDC27, KRTAP6-3, OR2AE1, ZNF836, ARHGAP44, ACTBL2, TJAP1, CYP2F1, ADGRG7,
TMPO, STAP2, UBA52, IL6R, CRYAB, ZNF331, APOA5, OPALIN, ARL15, POU2AF3, SMIM13, DUSP14, ZNF548, KCNN2, SHMT2, FAM24A, CA10, TTC33, MLLT3, TUBB8, LZIC, NMNAT1, PDCD1, CHST7, HOXA6,
RAB29, PADI3, CCND2, ZNF841, ZNF432, PAGE5, OLFML3, LSM14B, H2AC6, NANOS3, KLRB1, RAD54L2, CARNS1, E2F4, NUMB, CBX8, TCEANC, EIF3G, VDAC2, TMUB2, RPP30, SLC25A13, ADAMTS8, OR51B2, MMACHC,
GSTCD, DIP2B, CASR, YEATS2, ACOT13, TDP2, ST6GALNAC6, ZFYVE26, SMNDC1, SPANXN3, SPANXN2, SART3, BCO2, NME1-NME2, TJP2, TTPA, ARMC9, MCF2, CD40LG, LAMA4, XRRA1, TECRL, SPCS2, RPL39L, TMED10,
MAGEA11, ZNF345, ZNF550, SMIM44, AOC3, CDYL, NKAP, POLD1, VIPR1, NPPA, PEX5L, SGMS2, H2BC14, ARID4A, SLFN11, FOXP1, PYY, NAGS, HNRNPA3, FAM117A, KAT7, PIGV, GNB5, RFESD, HECTD1,
RALYL, CDH15, PRDX5, MAP2K3, PCBP2, COMMD4, HOMER2, RAB11A, MS4A18, ZNF460, CPTP, INTS11, DAZL, HAT1, EIF1AD, THAP12, PLGLB1, PEX12, FIP1L1, HTR2B, SERPINE1, SPACA1, CMTM8, MDFIC, POLR1D,
LOC107985101, ADCY10, KXD1, ZNF410, NFKB1, FAM151B, ANTXRL, SMPX, RBCK1, HEYL, MCTS2, NABP1, PDZK1, ENPEP, HEPACAM, GRM5, KRTAP20-4, TIGD4, ARFIP1, CENPN, ZDHHC11B, ZNF384, ZNF844, RIPOR2, THBS1,
THOP1, MYBPC3, HCAR2, PNPT1, TAS2R13, ZP4, ZNF486, DNAJC13, MRPL1, VGLL2, SERTM2, USF3, SPECC1, TAF9B, OR5K4, CRHBP, MGAT5, RBSN, ZNF101, PCED1B, ASTE1, NDUFS3, ZNF296, DENND4A, APPL2,
LCA5L, MANF, ZNF626, S100G, MRLN, GRIA1, DNAJC5, AMOTL1, SCUBE3, AZIN2, EMC7, CDC14C, MBNL3, TGIF2LX, IFT122, ACTN4, EXOC5, NTPCR, HMBS, ZNF778, CNOT2, BNIP1, CLTRN, OR2T2, CDCA5

Gene set: IRF7
interferon regulatory factor 7. IRF7 encodes interferon regulatory factor 7, a member of the interferon regulatory transcription factor (IRF) family. IRF7 has been shown to play a role in the transcriptional activation of virus-inducible cellular genes, including interferon beta chain genes. Inducible expression of IRF7 is largely restricted to lymphoid tissue. Multiple IRF7 transcript variants have been identified, although the functional consequences of these have not yet been established. [provided by RefSeq, Jul 2008] (NCBI Entrez Gene Database, 3665)
Link: https://ncbi.nlm.nih.gov/gene/3665
